Transcription factor: KLF15 (KLF transcription factor 15)
Species: Homo sapiens
Database: ChEA3 tissue library, urinary
Content: genes co-expressed with the factor in samples of this tissue

Co-expressed genes (300):
PRKCG, UPF3AP3, EGFL8, DMPK, LAG3, PRRT2, ELOBP4, AC005776.1, THOC6, WHRN, MARK2P5, RP3-453I5.2, PEAK3, AGER, RPS26P11, UBALD1, PRSS50, PPP1R12C, RP11-510N19.2, PLEKHA4, NPIPA5, RP5-867C24.1, IQCN, CTD-3236F5.1, CDK11A,
CEACAM19, MIB2, SPACA6, SNRNP70, PILRB, CLASRP, RPL21P44, LCAT, LRCH4, B4GALNT4, PTOV1, ARHGAP33, HSP90AB4P, ULK1, HOXC8, TMEM259, MYO15B, SCNN1D, WASH2P, CCDC154, ADM5, RP11-2H8.4, BGLAP, COL11A2, ATP6V0E1P4,
WASH3P, HEXD, RP11-261B23.1, RP11-38O14.6, TCF25, RPS26P43, CFAP251, IZUMO4, BUD31P1, LENG8, RBBP4P6, HOXC9, HOXD9, SCX, PNKP, RP1-34B20.19, AKAP8L, PLA2G4B, INAFM1, PABPN1, RP11-139K1.2, ADAMTS10, DMWD, FOSL1P1, RP11-460I13.6,
NFATC1, GIGYF1, RP11-567O18.1, IL3RA, NLGN2, C1QTNF12, SEMA6C, MAP2K7, GNB3, SPPL2B, CYTH2, GAPDHP45, RTL5, EXD3, MATCAP1, RP11-1060J15.5, WASH7P, PSMA6P2, LUC7L3, NAB2, RP11-213G2.5, OR6V1, RELB, ATG4B, ADGRL1,
TRPM5, PI4KAP2, DLG4, RP3-405J10.2, ARID5A, FGF17, CTD-2521M24.13, PHF1, GGA1, DENND6B, POU5F1P6, NPHS1, ZSCAN1, FBN3, ACAP3, RP11-631M6.2, RP11-744K17.3, RBMX2P3, RP11-231C14.4, SPSB3, ANKRD11, ADAMTS13, SSBP4, RP11-361M10.3, CDK3,
SOCS5P2, USP42, MAN2C1, RARA, RP11-1084A12.1, GS1-164F24.1, ABCC8, TBC1D3D, FO538757.1, RP1-37N7.7, RBM25, MAP3K14, SLC26A10P, SLC22A17, SALL4, MAMDC4, MAPK15, CCDC40, RHBDL1, ZSCAN18, PCBP4, GABBR1, NXF1, HDAC5, CROCC,
PCED1A, NBPF19, C1orf159, ATXN7L2, SRRT, CDK10, TSPOAP1, IL11RA, CYCSP28, CTC-281F24.5, DNAH10OS, RFX1, SAMD11, DRD4, CHTF18, ASPSCR1, RP11-532L16.1, SEMA3B, RP11-89B16.2, CDH24, RP11-430K21.2, LRRC71, LMBR1L, PACS2, YJU2B,
RHOT2, PLEKHG2, CRTC1, CDK11B, UBXN11, FAM193B, AC005077.8, REC8, QTRT1, CBARP, PTMS, FAM229A, CACNA1H, CEP164, MRPL37P1, EVL, RRP7BP, DYNC2I1, YJEFN3, CES5AP1, RP11-44M6.3, RP11-974F13.5, MFAP1P1, FRMD1, CASP9,
SAP25, AC009336.19, RPS15AP6, ERF, CDK5RAP3, CTC-563A5.4, TSPYL2, CENPT, MEF2B, EBF4, SNRPGP19, RP11-848G14.5, ASGR1, PER1, OXER1, PNPLA7, TEN1-CDK3, CSPP1, ENDOV, OR51A7, RP11-622J9.1, NTN5, C20orf96, WDR86, NCKAP5L,
AP000347.2, RP11-645C24.6, TBKBP1, AL513523.1, AL513523.2, HDAC6, GARIN5B, HOXC6, NOVA1, MTATP6P27, AC079781.8, SMARCA4, KMT5C, NPEPL1, HOXD4, GNG8, HMGN1P15, TRIM74, LLPAC-136A2.1, GAPDHP66, CTC-543D15.1, NPIPB11, H2BW2, RPL21P122, KCNC3,
CCNL2, DOT1L, HGFAC, HSD11B1L, RBM17P4, OR52B3P, IRF3, CACNB1, DTX3, WASH6P, RGS12, TCAP, RP11-793H13.10, GPR173, PPIAP30, SLC35G5, BRSK1, ANKS3, MEIS3, CHD7, AC017028.1, GPSM1, RP11-831F12.3, AC053503.2, PICK1,
PAX2, MRPS21P7, DXO, IFT140, CLDN15, DNM1, RP11-57A19.4, HIC1, TSC2, CYP27C1, AC138645.2, ACHE, SYNGAP1, ATAT1, AL645922.1, CR753845.1, ZDHHC11B, TAF3, SSPOP, SHISA8, ACIN1, NDUFA9P1, SMARCD3, TEAD3, KRT8P15
